Set: LOGICAL MEMORY (IMMEDIATE RECALL) IN MILD COGNITIVE IMPAIRMENT
Species: Homo sapiens
Database: Enrichr library GWAS Catalog 2025
Set type: genes mapped to variants associated with a trait
Resource: https://www.ebi.ac.uk/gwas

Genes (13):
- ACTN4 (actinin alpha 4)
- ADARB1 (adenosine deaminase RNA specific B1)
- CAPN12 (calpain 12)
- ECH1 (enoyl-CoA hydratase 1)
- HNRNPL (heterogeneous nuclear ribonucleoprotein L)
- LGALS4 (galectin 4)
- LGALS7 (galectin 7)
- LGALS7B (galectin 7B)
- NRG1 (neuregulin 1)
- POFUT2 (protein O-fucosyltransferase 2)
- TEX47 (testis expressed 47)
- WRN (WRN RecQ like helicase)
- ZNF804B (zinc finger protein 804B)
